# inositol phosphate dephosphorylation (GO:0046855)

Organism: Caenorhabditis elegans
Source: WormEnrichr library Coexpression Predicted GO Biological Process 2018
Set type: genes predicted for the term from their co-expression with genes already linked to it

Genes (87):
acy-4, amt-3, atl-1, cand-1, cept-2, chc-1, ckr-2, clh-6, cua-1, cyld-1, D2030.2, daf-2, daf-8, dhhc-8, dkf-2, dop-2, eat-6, egl-10, egl-4, egl-8, epg-5, F46F11.1, gcy-28, gly-2, gpcp-1,
hecd-1, hipr-1, hpo-11, ints-1, jnk-1, let-765, marc-5, marc-6, mca-3, met-2, mgl-3, mlst-8, nca-2, ncr-1, nhl-2, nxf-1, osm-3, par-1, par-4, pde-1, pde-2, pdfr-1, pezo-1, pgm-1, phka-1,
phkb-1, pifk-1A, pigk-1, pkc-1, plc-1, pod-2, psme-4, qui-1, rabx-5, rbc-1, rbf-1, rde-1, rde-12, rme-8, sax-7, sel-2, ser-3, snf-6, spl-3, tbc-14, tbc-9, tig-2, trk-1, trpp-8, ttc-7,
ubr-1, unc-103, unc-13, unc-14, unc-16, unc-26, unc-79, uso-1, vps-11, vps-50, vps-54, zyg-9
